Disease: keratoconus
Species: Danio rerio
Database: Alliance of Genome Resources disease annotations
Description: A corneal disease characterized by structural changes within the cornea causing it to thin and change, leading to a protruding conical shape.
Identifier: DOID:10126
Synonyms: conical cornea
Parent terms: is a corneal disease
Evidence codes: IEA electronic annotation

Associated genes (14):
- bdnf (brain derived neurotrophic factor): marker via orthology, IEA based on BDNF (Hsa)
- bmp4 (bone morphogenetic protein 4): marker via orthology, IEA based on BMP4 (Hsa)
- fga (fibrinogen alpha chain): marker via orthology, IEA based on FGA (Hsa)
- hgfa (hepatocyte growth factor a): implicated via orthology, IEA based on HGF (Hsa)
- hgfb (hepatocyte growth factor b): implicated via orthology, IEA based on HGF (Hsa)
- il1b (interleukin 1, beta): implicated via orthology, IEA based on IL1B (Hsa)
- il1fma (interleukin-1 family member A): implicated via orthology, IEA based on IL1RN (Hsa)
- kera (keratocan): marker via orthology, IEA based on KERA (Hsa)
- m17 (IL-6 subfamily cytokine M17): marker via orthology, IEA based on CNTF (Hsa)
- mmp2 (matrix metallopeptidase 2): marker via orthology, IEA based on MMP2 (Hsa)
- pon1 (paraoxonase 1): marker via orthology, IEA based on PON1 (Hsa)
- ppip5k2 (diphosphoinositol pentakisphosphate kinase 2): implicated via orthology, IEA based on Ppip5k2 (Mmu)
- tuba7l (tubulin, alpha 7 like): implicated via orthology, IEA based on TUBA3D (Hsa)
- vsx1 (visual system homeobox 1 homolog, chx10-like): implicated via orthology, IEA based on VSX1 (Hsa), Vsx1 (Mmu)
